# ZBTB43 (zinc finger and BTB domain containing 43)

Organism: Homo sapiens
Source: ChEA3 tissue library, skin
Content: genes co-expressed with the factor in samples of this tissue

Co-expressed genes (300):
YTHDC1, SIAH1, AC025335.1, PCMTD1, CLCN3, TFAP2C, SLC22A3, CH507-9B2.9, OTUD1, CD1A, CD9, GLTP, ZNF273, MPZL3, KMT2E, PPP1R2, MKRN1, SH3BP2, RAB14, CA13, KIF21A, ZFAND6, RAB6A, AADACL2, RAB3D,
PDCD4, GCH1, HIPK1, MYB, FAM135A, CDC37L1, HAL, ZC2HC1A, ARHGEF35, PANK1, RP11-569G9.7, BCL11B, GIPC2, ANKRD46, LRRC1, CLDN8, ENDOU, AFTPH, NPY1R, FAM153B, TPRG1, RAB1A, CLPX, NEBL, FBXW7,
SLC28A3, SLC22A5, SLC15A1, P2RY1, RNF149, ZBTB18, ID4, CD1E, PREPL, PPP4R3A, C11orf71, HYCC2, CPEB2, HECA, CPEB3, MAP4K5, GLCCI1, TRA2A, CNTD1, GABARAPL2, SRRM1, SLC19A2, PPP1R14C, ZNF677, GAN,
BTC, GLB1L3, CTD-2287O16.1, STK24, CLEC2A, BPIFC, TSPAN13, SPAG16, ELMOD1, LRIG2, XK, SNIP1, PSMD5, MYLK4, LDLRAD3, GJA1, CTNNBIP1, TRIT1, RALA, FBXO3, IQANK1, MYO6, PLEKHF2, CLINT1, MEAF6,
NAB1, CNTNAP3B, POLR2M, YTHDF2, OARD1, TNFRSF13C, ZNF548, AC005251.3, FOXQ1, FAM153A, USP6, PPP6C, MAF, PLEKHA1, ZNF431, UVSSA, RPL23, SMIM14, LSM14A, NPTN, RP11-35D5.4, MAT2B, NDUFA5, CHPT1, AXIN2,
SERPINB13, L3MBTL4, TUFT1, ACADL, PCF11, CDC42SE2, MTHFD2L, H3-3B, LRATD1, PPM1B, EIF4E, PROM2, PEX11B, OCLN, UBE4B, CCL15-CCL14, TRAPPC6B, ETFBKMT, AFF1, NIPAL1, TMPRSS11GP, SHTN1, P2RY14, NAP1L2, TET3,
YPEL2, CLDND1, SLC49A4, CSTA, PRDM1, GATM, OTUD7A, EPPK1, ARHGAP12, CCDC152, AC002310.17, EAF1, GABPB2, DEFB1, REST, RORA, TANC1, MMD, YTHDF1, RAB11A, RALYL, TMEM168, ARAP2, RAB40B, RMND5A,
C1orf210, MPP7, TNFRSF19, PLA2G4D, MTND5P26, MRFAP1L1, RAB2B, SRSF2, BCL11A, FEM1B, ABI1, ZFP14, HOMER2, VPS36, ELOVL7, BRWD3, RCOR3, RETREG1, CLDN16, RAB11FIP1, SRGAP2C, BMP7, RP11-504P24.3, YTHDC2, KLRF2,
KLF5, ETV3, TUSC1, ATAD2B, FAM221A, GRPEL2, MANSC1, SLC25A30, SMIM13, MOB1B, MBTD1, H3-3A, RP1-278E11.3, PHYHIPL, RABL2A, KRT77, TMEM106B, SS18L1, RERGL, ZNG1F, ADTRP, EEF1DP3, UBE2E2, DLG2, COIL,
TFAP2A, RUNDC3B, TULP4, GRIP1, TTC32, GRHL2, SULT1E1, FAM204A, CLIP4, C5orf46, N4BP2L1, FBXO45, EGLN1, KIF13A, PRRC1, NCCRP1, USP32P1, CNOT6, MAL2, DLG5, IL33, NDFIP2, CTD-2290C23.1, SMNDC1, KDM2B,
RAB21, FAM25G, MAFB, ARGLU1, MAP3K1, RP11-493E3.1, NMNAT3, CCL14, MBNL2, SEH1L, KLF8, SLC71A3P, TIFA, ALG13, TAF1, ZNF224, RAB10, AQP3, ANKRD62P1, PPP3CB, MTATP6P26, SLC9C1, HOOK1, UBE2B, RWDD4,
ZNF550, INSYN2A, GCA, TMEM65, STXBP3, RFFL, NECTIN4, ZC3H11A, ANKRD42, NEIL2, CHRFAM7A, LRRC75A, MTMR11, HNRNPH1, IPMK, C2orf69, NMU, HPSE, ANO1, RIOX2, PRRG4, ABO, GAL3ST4, MREG, GTF2IP1
